Organism: Drosophila melanogaster
Source: Gene Ontology annotations
Aspect: biological process
Evidence codes: IMP mutant phenotype

Genes annotated directly (1):
- tn (thin): involved in, IMP PMID:23729735

Further genes annotated to more specific terms (4):
- Stacl (Stac-like)
- KCNQ (KCNQ potassium channel)
- fln (flightin)
- Eaat1 (Excitatory amino acid transporter 1)

GO term: striated muscle contraction
A process in which force is generated within striated muscle tissue, resulting in the shortening of the muscle. Force generation involves a chemo-mechanical energy conversion step that is carried out by the actin/myosin complex activity, which generates force through ATP hydrolysis. Striated muscle is a type of muscle in which the repeating units (sarcomeres) of the contractile myofibrils are arranged in registry throughout the cell, resulting in transverse or oblique striations observable at the level of the light microscope.
Identifier: GO:0006941
Synonyms: sarcomeric muscle contraction
Parent terms: is a muscle contraction
Child terms with annotated genes: skeletal muscle contraction (3); cardiac muscle contraction (1)
